IRX3 (iroquois homeobox 3)
Homo sapiens, ChEA3 tissue library, brain

Content: genes co-expressed with the factor in samples of this tissue

Co-expressed genes (300):
CTB-63M22.1, RPS13, RPS21, RPL36, RPL10A, AC016739.2, IGDCC3, RPS2, RP11-621K7.1, RPL13, RPL11, RPL22, ZNF90, AC006386.1, AC012005.1, RPS26, RPL38, RPL28, RP11-452G18.2, RPL35, FAM110A, RPL37A, RPL12, AC010970.2, NACA,
RPL17-C18orf32, RPS17, RPS16, RPL17, RPLP0P2, RPS28, NOP53, RPL35A, RPL24, HES5, RPL32, RPS20, RP11-36C20.1, RANBP1, RP11-864N7.2, TMA7, RPSA, RPL27, RPS12, AC018738.2, RPL23, AC090498.1, RPS29, RPL7A, ANP32B,
SNRPF, RPL23A, RPL31, SOX3, RPS23, RPL37, RP11-314A20.1, LRRC75A, NACA4P, RPL18, CTD-2287O16.1, RPS10, RPS12P5, RPS7, RPLP2, H3-3A, RPL13A, RPL26, RPS8, RPS25, ATP5F1AP2, FAU, PTMAP6, DUX4L12, RP11-507A3.1,
MTND5P34, MRPS35P2, RP5-891H21.1, RP11-317O24.3, AP000350.8, PRR20FP, RP11-5P18.11, RFPL4AP7, AC003958.6, OR2A41P, CT476828.1, CT476828.10, CT476828.12, CT476828.13, CT476828.14, CT476828.16, CT476828.17, CT476828.18, CT476828.19, CT476828.2, CT476828.23, CT476828.24, CT476828.25, CT476828.3, CT476828.4,
CT476828.6, CT476828.9, RP11-552J9.13, RP11-366N18.5, TSPY18P, TSPY19P, ELOCP12, ELOCP6, AC005042.1, AC006499.9, AC008622.1, AC010518.2, AC011380.1, AC012363.1, AC016734.1, AC022210.1, AC026449.1, AC055866.1, AC063956.1, AC063956.2, AC069499.1, AC073130.2, AC098784.1, AC104581.1, AC105009.1,
AL135842.1, AL138751.1, AL158839.1, AL162426.1, AL356135.1, AP001888.1, CH17-184J24.5, CR759815.1, CR847794.1, CT476828.15, CT476828.7, CT476828.8, GU182339.12, GU182339.6, GU182343.5, GU182347.12, GU182352.6, GU182354.3, GU182354.5, GU182358.3, IGHD1-1, IGHD1-14, IGHD1-20, IGHD1-26, IGHD1-7,
IGHD1OR15-1A, IGHD1OR15-1B, IGHD2-15, IGHD2-2, IGHD2-21, IGHD2-8, IGHD3-16, IGHD3-22, IGHD3-3, IGHD3-9, IGHD4-11, IGHD4-17, IGHD4-23, IGHD4-4, IGHD4OR15-4A, IGHD4OR15-4B, IGHD5-12, IGHD5-18, IGHD5-24, IGHD5-5, IGHD5OR15-5A, IGHD5OR15-5B, IGHD6-13, IGHD6-19, IGHD6-25,
IGHD6-6, IGHD7-27, IGHVIII-22-2, MICG, NMTRS-TGA3-1, RP1-66C13.2, RP11-145M9.2, RP11-157B13.10, RP11-324E6.8, RP11-467N20.8, RP4-655C5.7, RP6-166C19.18, RP6-166C19.23, TEX28P1, TEX28P2, TRBD1, TRDD1, TRDD2, TRDD3, USP9YP24, VN1R105P, WI2-1043J20.1, XXBAC-BCX105G6.11, ZNF736P12Y, GU182353.5,
GU182355.5, IGHJ1P, IGHD2OR15-2A, IGHD2OR15-2B, IGLV3-30, GU182360.3, RP11-1437A8.2, RP11-395E19.5, RP11-586K12.7, KRT18P53, AL049872.1, ELOCP35, AC018902.1, RP11-564H18.1, TSPY16P, RP5-1021I20.7, AC007322.5, REXO1L9P, CH17-184J24.3, CH17-184J24.4, CH17-220P3.1, CH17-220P3.2, CH17-220P3.3, RP11-453N3.7, CTD-3216D2.4,
TRBJ2-1, IGKV2-36, RP11-651H2.1, MTND1P1, RP11-468N14.3, RP11-434J24.3, TSPY21P, RP11-552E4.4, IGHVII-67-1, RP11-163I18.2, IGLJ4, AC009121.1, RP6-166C19.17, RP6-166C19.20, ELOCP15, ELOCP8, IGHVIII-26-1, RP11-147B8.3, IGHV3-65, LL22NC03-102D1.16, ZYXP1, IGHV1-14, RP11-790L1.3, IGHVIII-67-3, CTD-2151L9.2,
HSFY7P, HSFY8P, AC078974.2, AC010518.3, RP11-736K12.1, RP11-373F14.1, LCE3B, MTND2P3, IGKV2-4, RP11-485B17.3, IGLV3-17, RP11-56L13.6, RP11-390C19.1, IGHJ2P, RP11-443C10.3, RP11-413N13.1, CT47A6, IGHVII-65-1, IGHVII-78-1, RP11-467N20.11, ZNF736P4Y, RP11-726G23.6, RP11-429G17.2, AC026185.1, IGKV2D-36,
KRTAP9-10P, MTND3P20, IGHV1OR16-2, RP11-109F19.1, RP11-417P24.1, AC010655.1, IGHV1-68, RP11-726G23.3, AC015818.6, RP11-27G13.5, AF196972.10, CDY2B, HSFY6P, RP11-378N18.1, CTD-2526L21.2, TAAR7P, RP11-303G3.10, KRTAP9-11P, RP11-539E17.3, RP1-249C1.1, PLCE1P1, AC007967.2, SPRR2C, RP11-373F14.2, IGKV3D-31
